Gene list: Hyperplasia of supraorbital margins
Species: Homo sapiens
Database: Enrichr library DisGeNET
Set type: genes associated with a disease
Resource: https://www.disgenet.org

Genes (29):
ABCC9, AGPAT2, ARX, BSCL2, CAV1, EDA, FBXO31, FGFR1, FHL1, FLNA, FOS, FREM1, GRIA3, HDAC8, KCNJ8, LAS1L, MAP3K7, OPHN1, PDGFRB, PHF6, PHF8, PITX2, PPARG, RBMX, RPS6KA3,
SEC23A, SHANK3, SP7, UBE2A
